Ropinirole
Homo sapiens, Harmonizome dataset HMDB Metabolites of Enzymes

An indolone that has formula C16H24N2O. (Chemical Entities of Biological Interest Ontology, CHEBI_8888)

Link: http://www.hmdb.ca/metabolites/HMDB14413
Set type: metabolite
Association: protein-metabolite associations by manual literature curation
Measurement: association by literature curation

Genes (17):
HTR2C, ADRA2B, HTR1B, HTR2B, CYP1A2, DRD2, HTR2A, DRD5, CYP2D6, CYP3A4, DRD3, ADRA2C, HTR1A, DRD4, HTR1D, ADRA2A, DRD1
